# OLANZAPINE

Organism: Homo sapiens
Source: Harmonizome dataset DGIdb Drug Targets 2026
Set type: drug
Association: protein-drug associations by data aggregation and curation
Measurement: association by data aggregation

A benzodiazepine that has formula C17H20N4S. (Chemical Entities of Biological Interest Ontology, CHEBI_7735)

Genes (66):
PTPRN2, SPOPL, PLAGL1, SLC26A9, TBC1D1, FMO1, UGT2B10, GSTM3, CSMD1, PRKAB2, ATP1A2, EPM2A, GIPR, CHAT, EIF2AK4, IL1A, SH2B1, RABEP1, GNB3, PRKAA2, SLC1A1, TPMT, MTHFR, HTR3C, SLC22A1,
HTR3B, MC4R, FAAH, GCG, CYP1A1, GSTP1, CCKBR, HTR1E, DRD4, ADRB3, AHR, HTR6, HTR2C, HTR7, DRD3, HTR1A, DRD5, GFER, DRD2, HTR1F, HTR1D, HTR3A, RGS4, ADRA1B, BDNF,
HTR1B, CHRM5, HTR2A, CHRM4, HRH1, GAA, CHRM2, CHRM3, PPARG, ADRA2B, DRD1, CHRM1, GLP1R, ADRA2A, ADRA2C, ADRA1A

Link: https://dgidb.org/results?searchType=drug&searchTerms=OLANZAPINE
